# MKX (mohawk homeobox)

Organism: Homo sapiens
Source: ChEA3 tissue library, osteoblast
Content: genes co-expressed with the factor in samples of this tissue

Co-expressed genes (300):
MFAP4 INSRR ABCA8 FBXL7 ZCCHC24 THRB MAN1C1 ELANE HR GLI3 GAS1 TSPAN11 SKOR1 TCF7L2 CYBRD1 OMD ANGPTL2 EPHX1 SLC27A3 LRRN4CL SGK2 CPZ SAP30L MYL3 SEMA3B
FMOD ODAD2 DCN COQ8B TOB1 LTBP4 TNS2 PDGFD PTH1R LAMB2 SLC2A9 ECM2 GPR78 CD302 FAM110B MPPE1 RCBTB2 IGFBP5 THRA TNXB IL11RA IL3RA STON1 CEP68 ABCC5
LRRC56 RBMS1 SLIT3 ZDHHC14 TSPAN3 TSPAN8 NIPAL2 WASF3 MAP2K5 SLC38A4 LRRC8D AMZ2P1 PLAC9 SETBP1 SLC5A9 HDAC4 GPR20 ZFP36L2 LAMA2 PLPP3 FGF7 CD81 COL21A1 CTDSPL NUMBL
SUSD6 KAT8 VWA5A PILRA C6orf89 TXNIP CHRD FGF17 RAMP1 PDCD4 RNF130 CEP126 FCGRT KLHDC2 ZNF302 PRRT2 SULF2 GTF2IP4 ARHGAP5 ADCY2 LAYN CTDSP2 PCMTD2 LMBRD1 ADAMTSL4
MGP RBL2 SEMA6C SLC9A9 FYCO1 FOXO1 STEAP4 ZNF503 RERG FMO4 NID1 RP11-106M3.2 INS-IGF2 OLFML2A S100P CACNB2 SSBP2 NANOS1 ASS1 PLSCR4 LAPTM4A ANTXR1 XPNPEP2 MLXIPL SGCE
TGM5 LEPROT RBMXP4 STIM1 ZDHHC3 CBX6 BIVM SAMD5 WDSUB1 CNR1 JDP2 IGFBP4 CST3 CILP2 SESN1 RP11-96C23.11 NTRK1 TIMP2 PTPRA ADAMTSL5 RNASEL SIK2 ZMAT3 BMS1P3 RASGEF1A
GSTM2 OR13E1P BOC FGF9 ZNF521 NPNT PCDHB5 RP11-293D9.2 MTSS2 PEBP4 RAB11FIP3 ZFP36L1 AGBL3 TDRD6 RP4-816N1.8 KIF28P ANGPTL1 SLC1A7 C15orf62 JMJD7-PLA2G4B IGF1 PCDH12 CCNI TMTC1 PEX6
GLIS2 GPR37 PDE4A TMEM240 MTHFR FAXDC2 ZFTA SLC35E2B COL14A1 ADARB1 LGR5 SEMA4A RSPO1 SESN3 GTF2I FLRT2 PDCL3P4 NSMF COL11A1 TRAM1 ASAP3 ACRBP LEPR PAN2 FGF18
DCST2 TBC1D10C AHCYL1 MBTPS1 AC066615.1 TNFRSF1A MAP3K8 ARHGAP26 IMPA2 R3HDM2 LRRK2 SLITRK6 MYLIP ALDH3A2 FHDC1 FBXW2 MMP28 CLSTN3 GSN RP11-1042B17.2 OGN GTF2IRD2B SLC48A1 TSPAN32 SNX21
PRMT2 FAM8A1 CHADL NPR2 FBLN5 ZHX2 RHOXF1 C1S PLXNB1 CYP2U1 GDPD5 SELENBP1 CCR7 LRP1 UST MEGF9 ST6GALNAC2 KLHDC9 TREX2 AZU1 PLAG1 PROSER2 ECRG4 NEK9 PER1
LRRC75B RGL1 PLA2G6 CLEC3B MMP7 PLD3 APOL3 ZIC4 SPATA18 MAN1A1 FOXC1 LDLRAD4 IGF1R SLC44A1 YPEL3 SSPOP SLC25A27 SLC8B1 TMEM184C OCA2 CNTNAP4 FAT4 ZNF608 TOR1AIP1 SESTD1
SLC2A12 BBS1 NFIA TMOD4 PCARE PTN CDC20P1 LY75 SCARA5 BTG2 SVEP1 PBXIP1 ADAMTS10 ZDHHC1 CTD-3107M8.2 GGTLC4P HACD4 ZFP36 TFAMP1 TRABD2B CREBBP CD27 HDAC7 ANO2 JAKMIP3
